Cobra1 (negative elongation factor complex member B)
Mus musculus, RegNetwork

Targets (44):
Ercc2, Polr2e, Ccnl1, Polr2b, Cdk7, Leo1, Gtf2h4, Nelfe, Gtf2f1, Ncbp1, Ccnh, Supt5, Ncbp2, Ell, Nufip1, Polr2h, Tcea1, Polr2k, Elp2, Skic8, Eloa, Pex2, Rtf1, Polr2g, Paf1,
Tff1, Ccnt1, Gtf2h3, Eloc, Polr2l, Ercc6, Supt4a, Polr2i, Elp1, Ctr9, Elp3, Ctdp1, Polr2d, Elob, Ercc3, Gtf2f2, Polr2f, Polr2j, Mnat1
